# BBS10

Organism: Homo sapiens
Source: miEAA, miRTarBase mature

microRNAs (46):
- hsa-miR-548b-5p
- hsa-miR-5590-3p
- hsa-miR-3663-5p
- hsa-miR-32-3p
- hsa-miR-548y
- hsa-miR-548ar-5p
- hsa-miR-186-5p
- hsa-miR-375-3p
- hsa-miR-6887-3p
- hsa-miR-548w
- hsa-miR-3126-3p
- hsa-miR-4777-5p
- hsa-miR-548j-5p
- hsa-miR-548h-5p
- hsa-miR-7152-3p
- hsa-miR-548o-5p
- hsa-miR-548ae-5p
- hsa-miR-548bb-5p
- hsa-miR-340-5p
- hsa-miR-559
- hsa-miR-548i
- hsa-miR-548a-5p
- hsa-miR-548d-5p
- hsa-miR-142-5p
- hsa-miR-6795-3p
- hsa-miR-3149
- hsa-miR-548aq-5p
- hsa-miR-587
- hsa-miR-8054
- hsa-miR-889-3p
- hsa-miR-548av-5p
- hsa-miR-548l
- hsa-miR-548c-5p
- hsa-miR-548ab
- hsa-miR-1298-3p
- hsa-miR-548au-5p
- hsa-miR-517-5p
- hsa-miR-548as-5p
- hsa-miR-6826-3p
- hsa-miR-548ak
- hsa-miR-548ad-5p
- hsa-miR-548k
- hsa-miR-6739-3p
- hsa-miR-548ay-5p
- hsa-miR-548ap-5p
- hsa-miR-548am-5p
